# il1

Organism: Homo sapiens
Source: Harmonizome dataset GeneRIF Biological Term Annotations
Set type: biological term
Association: gene-biological term associations from literature-supported statements describing functions of genes
Measurement: association by literature curation

Interacting selectively and non-covalently with the interleukin-1 receptor. (Gene Ontology, GO_0005149)

Genes (166):
RETN, PTGER4, IKBKG, IL18R1, HSPB1, CD40LG, GH1, IL1A, JAK3, ST3GAL4, LEP, SERPINE1, JUN, UGT1A7, MUC5B, BDKRB2, CRP, TRAF6, FLG, BDKRB1, IL1R2, SELPLG, MAPK1, SOCS3, NLRP3,
F2RL1, FN1, PTGES, IL38, SPHK1, DEFB4A, HSD17B1, IL36A, ADAMTS9, CCR1, IRAK1, EPO, CEBPB, ATP6V0A2, S100A9, AKT1, ITGA5, RNASE3, CSF3, ADAMTS5, STAT3, OXTR, P2RX7, IL10, IL5,
PELI3, CXCL8, TLR4, CXCL10, SOD1, IL18, ERAP1, ITGB1, NOS2, TNFSF11, IRAK4, IL1RN, SLURP1, ABCG2, TNF, MAPK8, IKBKB, MAPK3, TAB2, SLAMF1, FPR2, ZC3H12A, BMP7, CASP1, MIR22,
MUC5AC, APP, LUM, MAPK9, GBF1, IL18RAP, EGFR, IL2, DOK1, KHSRP, FAS, IL36G, SP1, NFKB1, PRKCZ, IL33R, PLAU, IRF9, F3, MYD88, IL13, TLR2, IL17A, CEBPD, BRAF,
EIF2AK2, HDAC4, IL12A, MAP3K8, CGA, MIF, TPSAB1, IL1B, IL1RAP, PDX1, KIT, PPARG, IL33, PRKCA, GCLC, TICAM2, IFNB1, IL1RAPL2, IL27, IL1R1, CFTR, FASLG, TGFB1, NOS1, ADAMTS4,
ITGA3, RELA, NFATC1, MUC2, PTGS2, VEGFA, MAPK14, PPARD, MAP3K7, FMOD, ITGA2, RBCK1, NOX4, CD44, ICAM1, IL20, IL6, CCL2, PTGS1, IL4, CD14, AJUBA, CD40, MAP2K4, TSLP,
HSP90AA1, MMP13, SOD2, PTGER2, FUT6, EGR1, CLEC7A, RIPK2, MAP2K7, TNFRSF1A, MMP3, SERPINH1, CD8A, IL36RN, IFNG, HSF1
